Organism: Canis lupus familiaris
Source: Gene Ontology annotations
Aspect: biological process
Evidence codes: IBA biological aspect of ancestor; IEA electronic annotation

Genes annotated directly (5):
- MAP4 (microtubule associated protein 4): involved in, IBA
- HDAC6 (histone deacetylase 6): involved in, IEA
- MAP2 (microtubule associated protein 2): involved in, IBA
- APC (APC regulator of WNT signaling pathway): involved in, IEA
- FNTB (farnesyltransferase, CAAX box, beta): involved in, IEA

Further genes annotated to more specific terms (35):
- A0A8I3RSS6
- LOC119865675 (WAP four-disulfide core domain protein 6A-like)
- CCR6 (C-C motif chemokine receptor 6)
- BBS1 (Bardet-Biedl syndrome 1)
- DRC1 (dynein regulatory complex subunit 1)
- DYNLT2B (dynein light chain Tctex-type 2B)
- KIF9 (kinesin family member 9)
- DNAAF1 (dynein axonemal assembly factor 1)
- DRC2 (dynein regulatory complex subunit 2)
- CFAP298 (cilia and flagella associated protein 298)
- TPPP2 (tubulin polymerization promoting protein family member 2)
- BORCS5 (BLOC-1 related complex subunit 5)
- IQCF1 (IQ motif containing F1)
- TAC4 (tachykinin precursor 4)
- TEX101 (testis expressed 101)
- GRK2 (G protein-coupled receptor kinase 2)
- PRDM14 (PR/SET domain 14)
- CFAP20 (cilia and flagella associated protein 20)
- BBS4 (Bardet-Biedl syndrome 4)
- HAP1 (huntingtin associated protein 1)
- CFAP43 (cilia and flagella associated protein 43)
- STK11 (serine/threonine kinase 11)
- CFAP69 (cilia and flagella associated protein 69)
- CCDC40 (coiled-coil domain 40 molecular ruler complex subunit)
- TACR2 (tachykinin receptor 2)
- BBS2 (Bardet-Biedl syndrome 2)
- RUFY4 (RUN and FYVE domain containing 4)
- CFAP206 (cilia and flagella associated protein 206)
- TTLL6 (tubulin tyrosine ligase like 6)
- MKKS (MKKS centrosomal shuttling protein)
- GAS2L2 (growth arrest specific 2 like 2)
- LAMP1 (lysosomal associated membrane protein 1)
- TACR1 (tachykinin receptor 1)
- TACR3 (tachykinin receptor 3)
- CATSPER1 (cation channel sperm associated 1)

GO term: regulation of microtubule-based movement
Any process that modulates the rate, frequency, or extent of microtubule-based movement, the movement of organelles, other microtubules and other particles along microtubules, mediated by motor proteins.
Identifier: GO:0060632
Parent terms: is a regulation of microtubule-based process
Regulates: regulates microtubule-based movement
Child terms with annotated genes: regulation of cilium movement (28); regulation of organelle transport along microtubule (4); regulation of intraciliary retrograde transport (2); regulation of retrograde axon cargo transport (1)
